# retinal lattice degeneration

Organism: Rattus norvegicus
Source: Rat Genome Database disease ontology annotations
Evidence codes: ISO sequence orthology

Genes annotated directly (2):
- Col2a1 (collagen type II alpha 1 chain): ISO from ClinVar PMID:25741868
- Col9a3 (collagen type IX alpha 3 chain): ISO from ClinVar PMID:20301302

Identifier: DOID:12165
Synonyms: palisade degeneration of retina
Parent terms: is a peripheral retinal degeneration
